Organism: Homo sapiens
Source: Probes & Drugs

Targets (5):
- ALDH1A1 (aldehyde dehydrogenase 1 family member A1): biochemical pActivity 4.75
- AMPC: biochemical pActivity 5.25
- GAA (alpha glucosidase): biochemical pActivity 4.85
- HPGD (15-hydroxyprostaglandin dehydrogenase): biochemical pActivity 4.85
- KDM4E (lysine demethylase 4E): biochemical pActivity 5.8

Compound: PD231868
